Organism: Aspergillus nidulans FGSC A4
Source: Gene Ontology annotations
Aspect: cellular component
Evidence codes: IEA electronic annotation

Genes annotated directly (2):
- ANIA_03926 (WD40 repeat domain-containing protein): part of, IEA
- ANIA_08468 (uncharacterized protein): part of, IEA

Further genes annotated to more specific terms (5):
ANIA_00065 ANIA_00808 ANIA_02850 ANIA_09399 set1

GO term: histone methyltransferase complex
A multimeric complex that is able to catalyze the addition of methyl groups to histone proteins.
Identifier: GO:0035097
Parent terms: is a methyltransferase complex; is a nuclear protein-containing complex; part of nucleoplasm
Child terms with annotated genes: Set1C/COMPASS complex (6)
